Organism: Sus scrofa
Source: Gene Ontology annotations
Aspect: biological process
Evidence codes: IEA electronic annotation

Genes annotated directly (2):
- TFAP2B (transcription factor AP-2 beta): involved in, IEA
- NOTCH1 (notch receptor 1): involved in, IEA

Further genes annotated to more specific terms (3):
- AQP2 (aquaporin 2)
- PKD1 (polycystin 1, transient receptor potential channel interacting)
- SHH (sonic hedgehog signaling molecule)

GO term: collecting duct development
The process whose specific outcome is the progression of a collecting duct over time, from its formation to the mature structure. The collecting duct responds to vasopressin and aldosterone to regulate water, electrolyte and acid-base balance. It is the final common path through which urine flows before entering the ureter and then emptying into the bladder.
Identifier: GO:0072044
Parent terms: is a tube development; is a animal gross anatomical part developmental process; part of kidney development
Child terms with annotated genes: metanephric collecting duct development (3)
